Organism: Homo sapiens
Source: DisGeNET, all sources
Class: Disease or Syndrome

Score 0.3 or more (1):
SETX

Score below 0.1, mostly text-mined (7):
BCYRN1, RALGDS, BRD3, DHX16, DDX46, MORF4, DDX19A

Disease: Amyotrophic Lateral Sclerosis 4, Juvenile
UMLS: C1865409
